Organism: Mus musculus
Source: Enrichr library miRTarBase 2017
Set type: experimentally supported targets of a microRNA
Resource: http://mirtarbase.mbc.nctu.edu.tw/

Genes (11):
Tmem44, Atp5mc3, Dnajb4, Epb42, Chml, Nelfa, Mcm5, Siral2, Fam78b, C1ORF146, Thap2

Gene list: mmu-miR-101c
